Panel: Hand and foot malformations
Species: Homo sapiens
Database: PanelApp Australia gene panels (green: diagnostic grade; amber: borderline; red: low evidence)
Description: This panel contains non-syndromic and syndromic causes of hand and foot malformations, including: brachydactyly, syndactyly, clinodactyly, ectrodactyly, and oligodactyly. Genes that cause polydactyly and synpolydactyly are excluded and can be found on the Polydactyly panel.
Parent terms: is a Dysmorphic and congenital abnormality syndromes

Genes on the panel (104):
- ACVR1 (activin A receptor type 1): green, (monoallelic; Fibrodysplasia ossificans progressiva 135100) PMID:30071989 PMID:19085907
- ADAMTS10 (ADAM metallopeptidase with thrombospondin type 1 motif 10): green, (biallelic; Weill-Marchesani syndrome 1, recessive, 277600)
- ADAMTS17 (ADAM metallopeptidase with thrombospondin type 1 motif 17): green, (biallelic; Weill-Marchesani syndrome type 4)
- AFF4 (ALF transcription elongation factor 4): green, (monoallelic; CHOPS syndrome MIM#616368)
- ANKRD11 (ankyrin repeat domain 11): green, (monoallelic; KBG syndrome 148050)
- ARHGAP31 (Rho GTPase activating protein 31): green, (monoallelic; Adams-Oliver syndrome 1 100300) PMID:21565291 PMID:24668619
- ARID1A (AT-rich interaction domain 1A): green, (monoallelic; Coffin-Siris)
- ARID1B (AT-rich interaction domain 1B): green, (monoallelic; Coffin-Siris syndrome type 1 - 135900)
- B3GLCT (beta 3-glucosyltransferase): green, (biallelic; O-fucose-specific beta-1,3-N-glucosyltransferase deficiency (Disorders of protein O-glycosylation, O-mannosylglycan synthesis deficiencies); Peters-plus syndrom)
- BMP2 (bone morphogenetic protein 2): green, (monoallelic; Brachydactyly, type A2 112600; short stature, facial dysmorphism and skeletal anomalies with or without cardiac aomalies 617877.)
- BMPR1B (bone morphogenetic protein receptor type 1B): green, (both monoallelic and biallelic; Acromesomelic dysplasia, Demirhan type 609441; Brachydactyly, type A1, D 616849)
- CACNA1C (calcium voltage-gated channel subunit alpha1 C): green, (both monoallelic and biallelic; Timothy syndrome MIM#601005)
- CCNQ (cyclin Q): green, (x-linked; syndactyly-telecanthus-anogenital and renal malformations syndrome MONDO:0010408) PMID:18297069 PMID:8818947
- CDH3 (cadherin 3): green, (biallelic; Ectodermal dysplasia, ectrodactyly, and macular dystrophy 225280)
- CHSY1 (chondroitin sulfate synthase 1): green, (biallelic; Temtamy preaxial brachydactyly syndrome 605282)
- CHUK (component of inhibitor of nuclear factor kappa B kinase complex): amber, (both monoallelic and biallelic; ?Popliteal pterygium syndrome, Bartsocas-Papas type 2 MIM#619339; Cocoon syndrome MIM#613630) PMID:25691407 PMID:20961246
- CREBBP (CREB binding lysine acetyltransferase): green, (monoallelic; Rubinstein-Taybi syndrome 180849)
- DHCR7 (7-dehydrocholesterol reductase): green, (biallelic; Smith-Lemli-Opitz syndrome 270400)
- DHODH (dihydroorotate dehydrogenase (quinone)): green, (biallelic; Miller syndrome (postaxial acrofacial dysostosis) 263750)
- DLL4 (delta like canonical Notch ligand 4): green, (monoallelic; Adams-Oliver syndrome 6, 616589) PMID:26299364 PMID:33899511
- DLX5 (distal-less homeobox 5): green, (both monoallelic and biallelic; Split-hand/foot malformation 1 with sensorineural hearing loss 220600) PMID:22121204 PMID:24496061
- DLX6 (distal-less homeobox 6): red, (monoallelic; Split-hand/foot malformation 1 183600) PMID:28611547
- DOCK6 (dedicator of cytokinesis 6): green, (biallelic; Adams-Oliver syndrome 2 614219)
- DPF2 (double PHD fingers 2): green, (monoallelic; Coffin-Siris syndrome 7 MIM#618027)
- DVL1 (dishevelled segment polarity protein 1): green, (monoallelic; Robinow syndrome, autosomal dominant 2, MIM# 616331)
- DVL3 (dishevelled segment polarity protein 3): green, (monoallelic; Robinow syndrome, autosomal dominant 3, 616894)
- DYNC1I1 (dynein cytoplasmic 1 intermediate chain 1): green, (monoallelic; Split-hand/split-foot malformation (SHFM) MONDO:0016576, DYNC1I1-related) PMID:22914741 PMID:25231166
- EOGT (EGF domain specific O-linked N-acetylglucosamine transferase): green, (biallelic; Adams Oliver syndrome 4)
- EP300 (EP300 lysine acetyltransferase): green, (monoallelic; Rubinstein-Taybi syndrome 180849)
- ESCO2 (establishment of sister chromatid cohesion N-acetyltransferase 2): green, (biallelic; SC phocomelia syndrome 269000; Roberts syndrome 268300)
- FAT1 (FAT atypical cadherin 1): green, (biallelic; Focal segmental glomerulosclerosis (MONDO:0100313), FAT1-related) PMID:30862798
- FBLN1 (fibulin 1): red, (both monoallelic and biallelic; Synpolydactyly, 3/3'4, associated with metacarpal and metatarsal synostoses 608180) PMID:24084572
- FBN1 (fibrillin 1): green, (monoallelic; Marfan syndrome 154700; Weill-Marchesani syndrome 2, dominant 608328)
- FBXW4 (F-box and WD repeat domain containing 4): red, (unknown; Split-hand/foot malformation 3 syndrome 246560) PMID:12913067 PMID:16235095
- FGF9 (fibroblast growth factor 9): green, (monoallelic; Multiple synostoses syndrome type 3 612961)
- FIG4 (FIG4 phosphoinositide 5-phosphatase): green, (biallelic; Yunis-Varon syndrome 216340; Amyotrophic lateral sclerosis 11 612577)
- FLNA (filamin A): green, (x-linked; Osteodysplasty Melnick Needles 309350 XLD; Otopalatodigital syndrome, type II 304120 XLD)
- FLVCR1 (FLVCR choline and heme transporter 1): green, (biallelic; neurodevelopmental disorder MONDO:0700092, FLVCR1-related) PMID:39306721
- FMN1 (formin 1): amber, (biallelic; oligosyndactyly; radioulnar synostosis) PMID:20610440 PMID:19383632
- FZD2 (frizzled class receptor 2): green, (monoallelic; Autosomal dominant omodysplasia 164745; Autosomal dominant omodysplasia type 2 164745)
- GDF5 (growth differentiation factor 5): green, (both monoallelic and biallelic; Brachydactyly, type A1, C, MIM# 615072; Brachydactyly, type A2 MIM#112600) PMID:9288091 PMID:16127465
- GDF6 (growth differentiation factor 6): green, (monoallelic; Multiple synostoses syndrome type 4 - 617898.; Klippel-Feil syndrome 1, autosomal dominant 118100)
- GJA1 (gap junction protein alpha 1): green, (both monoallelic and biallelic; Hypoplastic left heart syndrome 1 241550; Syndactyly, type III 186100)
- GNAS (GNAS complex locus): green, (monoallelic; McCune-Albright syndrome, somatic, mosaic 174800; ACTH-independent macronodular adrenal hyperplasia 219080 IC)
- GSC (goosecoid homeobox): green, (biallelic; Short stature, auditory canal atresia, mandibular hypoplasia, skeletal abnormalities, MIM# 602471)
- HDAC4 (histone deacetylase 4): amber, (monoallelic; Albright hereditary osteodystrophy-like syndrome; Brachydactyly-intellectual disability) PMID:24715439 PMID:20691407
- HDAC8 (histone deacetylase 8): green, (x-linked; Wilson-Turner syndrome 309585; Cornelia de Lange syndrome 5 300882)
- HOXD12 (homeobox D12): amber, (monoallelic; Clubfoot (non-syndromic) MONDO:0007342) PMID:38663984
- HOXD13 (homeobox D13): green, (both monoallelic and biallelic (but biallelic mutations cause a more severe disease form); Brachydactyly, type E 113300 Brachydactyly, type D, MIM# 113200; Syndactyly, type V, MIM# 186300) PMID:12649808 PMID:17236141
- IFT57 (intraflagellar transport 57): red, (biallelic; ?Orofaciodigital syndrome XVIII MIM#617927) PMID:27060890
- IHH (Indian hedgehog signaling molecule): green, (both monoallelic and biallelic; Brachydactyly, type A1 112500; Acrocapitofemoral dysplasia 607778)
- KDM6A (lysine demethylase 6A): green, (x-linked; Kabuki syndrome 2 MIM#300867) PMID:33674768
- KMT2A (lysine methyltransferase 2A): green, (monoallelic; Wiedemann-Steiner syndrome MIM#605130) PMID:22795537 PMID:24886118
- KMT2D (lysine methyltransferase 2D): green, (monoallelic; Kabuki syndrome 1 - 147920)
- LRP4 (LDL receptor related protein 4): green, (both monoallelic and biallelic; Sclerosteosis 2 614305; Cenani-Lenz syndactyly syndrome 212780)
- LTBP2 (latent transforming growth factor beta binding protein 2): red, (unknown; Weill-Marchesani) PMID:22539340
- LTBP3 (latent transforming growth factor beta binding protein 3): green, (monoallelic; Geleophysic dysplasia 3 617809; Dental anomalies and short stature 610216)
- MGP (matrix Gla protein): green, (biallelic; Keutel syndrome 245150)
- MYCN (MYCN proto-oncogene, bHLH transcription factor): green, (monoallelic; Megalencephaly-polydactyly syndrome, MIM# 620748; Feingold syndrome (Microcephaly-oculo-digito-esophageal-duodenal) 164280)
- NECTIN1 (nectin cell adhesion molecule 1): green, (biallelic; Cleft lip/palate-ectodermal dysplasia syndrome MIM#225060)
- NECTIN4 (nectin cell adhesion molecule 4): green, (biallelic; Ectodermal dysplasia-syndactyly syndrome 1 MIM#613573)
- NIPBL (NIPBL cohesin loading factor): green, (monoallelic; Cornelia de Lange syndrome 1 122470)
- NOG (noggin): green, (monoallelic; NOG-related symphalangism spectrum disorder MONDO:0100521)
- NOTCH1 (notch receptor 1): green, (monoallelic; Limb, scalp and skull defects; AOS)
- NSDHL (NAD(P) dependent 3-beta-hydroxysteroid dehydrogenase NSDHL): green, (x-linked; CK syndrome 300831; Congenital hemidysplasia, ichthyosis, limb defects (CHILD) syndrome 308050)
- NXN (nucleoredoxin): green, (biallelic; Robinow syndrome, autosomal recessive 2 MIM#618529) PMID:29276006
- PDE3A (phosphodiesterase 3A): green, (monoallelic; Hypertension and brachydactyly syndrome, 112410)
- PDE4D (phosphodiesterase 4D): green, (monoallelic; Acrodysostosis 2, with or without hormone resistance 614613)
- PGM3 (phosphoglucomutase 3): green, (biallelic; Immunodeficiency 23 615816)
- PHF6 (PHD finger protein 6): green, (x-linked; Borjeson-Forssman-Lehmann syndrome MIM#301900) PMID:19161141 PMID:24092917
- PIGV (phosphatidylinositol glycan anchor biosynthesis class V): green, (biallelic; Hyperphosphatasia with mental retardation syndrome 1 239300)
- POLR1A (RNA polymerase I subunit A): green, (monoallelic; Acrofacial dysostosis, Cincinnati type 616462)
- PRKAR1A (protein kinase cAMP-dependent type I regulatory subunit alpha): green, (both monoallelic and biallelic; Myxoma, intracardiac 255960; Acrodysostosis 1, with or without hormone resistance 101800)
- PRMT7 (protein arginine methyltransferase 7): green, (biallelic; Short stature, brachydactyly, intellectual developmental disability, and seizures 617157)
- PRMT9 (protein arginine methyltransferase 9): green, (biallelic; Neurodevelopmental disorder, MONDO:0700092, PRMT9-related) PMID:38561334 PMID:41260215
- PTDSS1 (phosphatidylserine synthase 1): green, (monoallelic; Lenz-Majewski hyperostotic dwarfism 151050)
- PTHLH (parathyroid hormone like hormone): green, (monoallelic; Brachydactyly, type E2 613382)
- RAD21 (RAD21 cohesin complex component): green, (monoallelic; Cornelia de Lange syndrome 4 614701) PMID:31334757 PMID:31704779
- RBM8A (RNA binding motif protein 8A): green, (biallelic; Thrombocytopenia-absent radius syndrome 274000)
- RBPJ (recombination signal binding protein for immunoglobulin kappa J region): green, (monoallelic; Adams-Oliver syndrome 3, 614814)
- RECQL4 (RecQ like helicase 4): green, (biallelic; Rothmund-Thomson syndrome 268400; RAPILINO syndrome 266280)
- ROR2 (ROR family WNT receptor 2): green, (both monoallelic and biallelic; Robinow syndrome, autosomal recessive 268310; Brachydactyly, type B1 113000)
- S1PR2 (sphingosine-1-phosphate receptor 2): green, (biallelic; Sensorineural hearing loss disorder MONDO:0020678, S1PR2-related; Congenital limb malformation, MONDO:0019054, S1PR2-related) PMID:26805784 PMID:29776397
- SETD5 (SET domain containing 5): green, (monoallelic; Intellectual developmental disorder, autosomal dominant 23 (MIM#615761)) PMID:32793091 PMID:29484850
- SF3B4 (splicing factor 3b subunit 4): green, (monoallelic; Acrofacial dysostosis 1, Nager type 154400)
- SMAD4 (SMAD family member 4): green, (monoallelic; Myhre syndrome 139210)
- SMARCA2 (SWI/SNF related BAF chromatin remodeling complex subunit ATPase 2): green, (monoallelic; Nicolaides-Baraitser syndrome MIM#601358) PMID:26468571 PMID:32694869
- SMARCA4 (SWI/SNF related BAF chromatin remodeling complex subunit ATPase 4): green, (monoallelic; Coffin-Siris syndrome 4 MIM#614609) PMID:22426308
- SMARCB1 (SWI/SNF related BAF chromatin remodeling complex subunit B1): green, (monoallelic; Coffin-Siris syndrome 3 MIM#614608) PMID:22426308 PMID:25169878
- SMARCE1 (SWI/SNF related BAF chromatin remodeling complex subunit E1): green, (monoallelic; Coffin-Siris syndrome 5 MIM#616938) PMID:22426308 PMID:25169878
- SMC1A (structural maintenance of chromosomes 1A): green, (x-linked; Cornelia de Lange syndrome 2 300590)
- SMC3 (structural maintenance of chromosomes 3): green, (monoallelic; Cornelia de Lange syndrome 3 610759)
- SOST (sclerostin): green, (both monoallelic and biallelic; Van Buchem disease 239100; Sclerosteosis 1 269500)
- SOX9 (SRY-box transcription factor 9): green, (monoallelic; Campomelic dysplasia with autosomal sex reversal 114290)
- TBX15 (T-box transcription factor 15): green, (biallelic; Cousin syndrome 260660)
- TGDS (TDP-glucose 4,6-dehydratase): green, (biallelic; Catel-Manzke syndrome 616145) PMID:25480037
- TP63 (tumor protein p63): green, (monoallelic; TP63-related ectodermal dysplasia spectrum with limb and orofacial malformations, MONDO:1040001)
- TRPS1 (transcriptional repressor GATA binding 1): green, (monoallelic; Trichorhinophalangeal syndrome, type III 190351; Trichorhinophalangeal syndrome, type I 190350)
- TRPV4 (transient receptor potential cation channel subfamily V member 4): green, (monoallelic; Parastremmatic dwarfism 168400; Metatropic dysplasia 156530)
- UBA2 (ubiquitin like modifier activating enzyme 2): green, (monoallelic; ACCES syndrome, MIM# 619959; Split-Hand/Foot Malformation) PMID:31332306 PMID:31587267
- VCP (valosin containing protein): green, (monoallelic; Adams-Oliver syndrome MONDO:0007034, VCP-related) PMID:41979051
- WNT10B (Wnt family member 10B): green, (biallelic; Split-hand/foot malformation 6 225300)
- WNT3 (Wnt family member 3): red, (biallelic; Tetra-amelia syndrome 273395) PMID:14872406
- WNT5A (Wnt family member 5A): green, (monoallelic; Robinow syndrome, autosomal dominant 1 180700)
